# periventricular stratum of Str

Organism: Mus musculus (genes given as human orthologs)
Source: Harmonizome dataset Allen Brain Atlas Adult Mouse Brain Tissue Gene Expression Profiles
Set type: tissue
Association: gene-tissue associations by differential expression of gene across tissues
Measurement: gene expression by in situ hybridization

High expression (562):
GPC2 SLC35F4 SOX8 PRKAR2B TBC1D8 SALL4 ARL4D SLC41A1 C10orf90 ITGA5 SLC25A27 P4HA1 PPP1R9A SYNDIG1L SH3RF2 RPS6KA5 PPP1CA RASD2 TMEM263 ZSWIM6 FRMD8 STRN RARB KCNA4 KIF11
PPP2R2A KDM3A CEBPD RGS20 SMPD3 COCH C3orf70 TPST1 SMAD4 PPP1R1B SRM ACTN1 RASGRP2 ADORA2A KCNJ2 GPRIN3 TPX2 RAD18 KCNK2 IVNS1ABP SUN2 CDK19 CRYBG3 JCAD ACVRL1
CNST PCP4 STK26 ARHGAP23 ELAPOR1 ACVR1C ARG2 LZTS3 PPP1R16B PDPK1 GNB5 GALNT6 BCR RIC8B TRDMT1 THBS4 SPOCK3 SPTBN1 PDE10A CIDEC CIMAP2 ID4 CD4 CPNE5 INF2
DRD2 CNTLN PHACTR1 ZCCHC24 GPR88 RGS2 SH2D5 B3GNT2 GPR6 KIAA0232 CHAF1B CBR3 ACY1 SLC44A1 CACNA2D3 CLIC3 EFS ERGIC2 NETO1 DHRS9 MME ST8SIA3 PPP3CA C1QTNF2 AP1S1
GAMT SPRY2 SERPINA9 DGKI FAM171A1 POU3F4 RRM2 CHTF8 VRK1 REC114 CCND2 SPEG GNG7 CHMP1B ADCY5 RYR1 CAP1 ANK3 OSBPL8 RPS6KA3 GPR146 ELMOD1 SERPINE2 MARK2 RNF103
BCL11B CDC42EP3 PMEPA1 ARHGEF9 F13A1 REM2 GNAL KAZN RGS9 ARHGEF39 ZNF180 GSG1L GCNT2 DGKB MBNL2 TCP11X2 TACC3 CHRM4 CENPE HPCA LARP7 KLF9 SPATA2L CETN2 ABLIM2
PARD3 RASGEF1B TYW1 NAA40 DRD1 IPPK GRIPAP1 C2CD4A ZNF606 CYLD CIPC TRIM59 NASP GTF3C1 LINGO3 LPCAT4 SEMA5B TOMM70 CLIP4 GPR82 CPLX3 PTPN5 GPD1 CCNG2 GLCCI1
TMEM116 CLIC5 SRSF7 LMNB1 PDE7B DDOST SULF1 STXBP3 KCNIP2 PHC1 SCMH1 BAG5 RPTN CLVS1 CHMP3 GPR155 GRM3 TESC TRIM9 FAM110B HTR1B ACY3 CCNA2 GOLGA7 NXN
TMEM88 METTL9 PPP1R2 LRRK2 LDLRAD4 RCE1 SPRED1 MYH10 STAG2 C1orf210 TRAIP OTOP1 LAX1 TAAR9 ATP2B1 MYT1L ANTXR1 ASH1L F5 CA11 SLC35D3 CDHR3 ZFP37 ZNF385B THSD7A
HTR2B CXCL6 DGKH MN1 CCND3 USP28 ODAM CDCA2 HEMK1 NLRP12 LTV1 HORMAD1 SLC31A1 ACTG2 ZDHHC9 CDCA3 MIEF2 NIBAN2 TRERF1 RAB31 RGS4 MCM2 H2AZ2 CACNB1 BIRC7
AREL1 CYB5A NAAA TENT2 GK COMMD1 ACTC1 ASIC4 CSNK1G1 CD47 TANC2 ATF6 TLE1 DPY19L3 MYBL1 PRLR CLSPN MEIS2 SLC35E1 MAPK1 DZIP1L GABRG3 SMIM14 NPAS2 TLE4
SMARCD3 TM7SF3 SCN4B COL6A1 CA12 MYO1D SLC30A7 PDYN LAMC1 SMARCC1 OBSCN TDRP RNASEL CFAP300 FHIP2B LRRC10B MSRB3 EGFR CEP63 MOB1B DENND4C GUCY1A1 H1-2 ARHGAP10 TACR1
ONECUT2 SPAG6 TMOD1 KRT8 EZH2 MROH7 PIK3C2B TOP2A CTNNA1 MAP2K2 TMED7 B9D1 SLK OTULINL INPPL1 TIAM2 SORBS1 KIF4A SRRT EML5 CCDC187 UNC79 ZIC3 LCA5 PLXNA2
FCHO1 FOXO1 TMEM256 OR2B11 RGS7BP BSND NGEF ZIC4 FLRT3 GNG12 TBX19 EMX2 ARPP21 RDH5 GABRD TTC16 LCORL AKAP1 HRAS C6orf62 GPR83 CKB PTTG1IP TNFRSF19 TBC1D9
PLIN3 ZSWIM4 DOLPP1 PHETA2 CCM2 CCN2 GAL3ST1 OGA CACNG4 TREM2 KCTD5 MCM7 YPEL2 CAMK2B DLX6 SYT12 PDZD8 FBXL16 ERC2 LRP6 WDR4 BAIAP2 SMARCA1 CYRIA TRIM35
CDK4 H2AC4 RAD51D DLG4 ST6GALNAC2 R3HDM4 MED13 SYNPO ARFIP1 SEPTIN7 KIF20A NUP93 AFG1L DERL2 MICALL1 WDR86 GPR21 ZBTB17 DNAH12 VLDLR PLK2 LPAR1 PPP6R1 MCHR1 PLCL2
MAN2A1 NECAB2 MBD3 C11orf97 TLK1 MOSPD2 CEP192 ZBTB43 GM2A MTPN FOLR1 KLHL2 C8G SPATA18 ACTA2 CDC14B RASGEF1A ZNRF1 CHST15 RP2 CD9 TNS3 CHST11 GDNF BBS2
SMARCD1 ANGPT4 MGMT FGF3 TEX47 OSBP RAD9B CCDC12 MAK OR11L1 ALCAM LGALS3BP CD82 RHOBTB2 SGK1 FOXM1 KDM3B TMEM237 TTYH1 MMP14 H2BC17 MYO1B SPAG16 FBXL3 FAM228A
ZPBP DNHD1 SERTAD4 HNRNPA2B1 SNX9 HAAO TAX1BP3 TP53BP2 PIM3 STEAP1 NSMCE2 UBTF POLE4 EGR1 QRFPR RNASET2 ZDHHC14 ARPP19 NUP35 ARPC2 ACTL6B TMEM131L LMO2 LRRTM3 LRP4
MRTFB SLC2A10 HNRNPM PRADC1 ACAA2 HARBI1 CHIT1 MLLT10 CLEC4D EFNA1 MAGEE2 CROCC COMT TNFAIP6 ZBED3 TET1 POLD3 INSYN1 C11orf87 ADCY10 CFAP70 SHB HIVEP2 PEX16 RUNDC1
H2BC4 GUCY1B1 MAN1A1 MTCL1 TXNDC16 IRAK4 FMC1 LRRC7 NPC2 PHYHIP ACTA1 TTLL11 CKAP2 ARHGAP20 SKP2 C20orf96 CNNM4 TTLL8 LOC101928761 BTBD1 SOWAHA PRKCH E2F7 LIAT1 MTHFS
KL XRN2 KPTN SNX25 TMEM160 PLCB1 ITGAV PRELID2 CEMIP2 WDR17 CHSY3 PKD2 METTL13 FSCN1 CFAP65 RELL1 MRPS33 SPESP1 PLEKHA5 MLLT6 ZNF280C RNF133 PRR32 ADGRF4 KLF14
RUNX1T1 ZNF416 LZTS1 PHF21A SYT14 CA9 RNF8 KCNQ5 SLC4A4 TMEM98 CACNA1H KCNIP3

Low expression (533):
EMC6, ADCY8, CEP41, LYZL4, HHAT, UNC119, HECTD2, APOC4, BTBD3, OR52B2, P3H1, OPTN, SLC2A4, SYP, PANX3, WDR25, PDZK1, PLA1A, TMEM145, LHX5, PPP2R2B, CSDC2, FOXD1, GALNT1, PODXL2,
TRMT6, NUFIP1, NAA80, ATP13A2, IGF1, SLC6A14, GRIK1, USP8, SGCD, UGT2B28, HACD4, HACD1, STK4, PPM1G, SLC12A8, RELB, SYTL3, MOGAT2, SYT4, NSUN4, FAIM2, SLC17A6, CAMK2D, MRPL32, GGACT,
ESYT3, CLYBL, ABHD5, IGSF3, NTNG1, GBA1, TANC1, ATOSB, BCL2A1, DISP2, LETMD1, ABCC6, CBLN4, ZNF518A, ALDH9A1, CSNK1G2, ATM, IMPA2, LSAMP, SIGLEC9, NEUROD1, P2RY10, PITPNM1, PALS1, POLD2,
ARID5B, ADCYAP1, CD83, CFAP418, MYC, EPS8L3, TMED4, B4GALT5, TSPAN17, GCK, BARX2, DNER, L3MBTL4, TCEA3, FGF19, AQP9, VWA5B2, GRM2, SLC38A7, TMEM266, CD300LF, ILDR1, CAMSAP1, RPN1, SEC24A,
KIF12, GPR180, KLHDC2, LCTL, COL9A1, MYB, MAST1, ZBTB40, LMO1, NECTIN1, TAF1D, SDR42E1, MPZL2, RNPS1, LASP1, ZNF346, CTSK, SLC38A4, DKK4, REPS1, STMN2, MAP3K20, SASS6, G6PC1, ATP5IF1,
PLCXD2, FLT3, AKAP8, NUP42, B3GNT8, PGAP4, TOR1A, HDAC6, COQ7, SLC22A6, VWA5A, PSTK, EPB41L5, NSUN6, SCPEP1, SZT2, DPT, SMPD2, PRXL2B, TNRC6A, SGCG, NDST3, RASGRF1, VEGFB, MTHFD1L,
GMDS, IQCF1, RTN2, USP53, SLBP, ARMCX3, TFPI2, FOXI1, TIMM50, UGT2B17, CS, SMIM3, FTCD, RNASEH2A, IL1R2, SLC67A1, HERC3, ANKRD13D, GDAP1L1, ZNF263, MTNAP1, PAH, GLRA3, TEX2, MFSD6,
EDDM3B, ITIH3, UBL4B, NDRG3, SLC22A13, DNAJC6, KCNQ4, SYT17, MMAA, RHBG, OLFM1, PAX9, FASLG, APMAP, RNF152, ZNF667, TMX2, SYT13, TMEM59L, VWDE, GASK1A, ORC5, PIP4P1, KIFC3, USP16,
UBQLNL, SHQ1, RRAGA, VPS16, KLK3, NUTF2, B3GALT4, ARHGEF1, TMEM121, NKG7, KPNA4, KCNE3, PRMT3, TNFRSF11B, NOXRED1, EIF4A3, LNPEP, DTX1, TARS1, VIL1, LSM12, TRIM3, STRIP1, RERE, HCK,
NAP1L5, DDX59, TAGLN3, IFT122, ZCCHC17, COPE, RESP18, RHOC, CMAS, ORAI1, CAMSAP3, SAMD11, TRMT11, FUNDC1, CHTF18, ZBTB24, FAM168B, NFATC2IP, ESR1, NIF3L1, SFN, COL5A2, CCDC136, MAP6, FAU,
HLA-DQA1, HAPSTR1, BEND6, STX17, AQP7, ZNF618, SLC36A4, RAB3IL1, PRKAR2A, AMY2B, KAT5, NPDC1, FGD6, TEX261, ERMAP, TMEM9B, CAPNS1, ERCC4, KIAA0513, NT5E, MAP2K3, IBA57, GPR75, SLC27A4, GNAT2,
DYNLRB1, HSD17B2, CYB561D2, ASPNAT, KIF1A, OR10A2, UTP3, MORF4L1, MARCHF3, SLAMF9, CMTM4, GLRB, SLAMF7, MYH7, LSM2, SULT1C3, BTD, KCNC2, HAX1, HERPUD1, GPR55, TMX4, MCM9, PNPLA6, GMPS,
CAPN1, ADAMTS3, PRRX2, KCNK13, MRPL43, VSX2, LOC730159, MYO1C, CD96, NDUFA12, EFCAB7, MFSD6L, KATNBL1, HOXB13, CDKN2B, TAT, PPP2R5E, SPHKAP, ATP6V1B2, ABHD8, PIP5KL1, FLNB, MARK4, TRAF7, TBCB,
TNFRSF12A, GTF2B, TTLL12, RWDD2A, DRAP1, CHPT1, PLEK2, HDAC3, B3GNT5, GPR87, BATF, DTD1, SLC35B2, CLTA, ATG7, PRUNE2, NTF4, STX19, UBQLN1, PNPO, LRRC27, CDK14, SETBP1, GLRX, BTF3L4,
SUV39H2, TMC1, B3GAT3, ATP2C2, ERP29, SEPTIN10, AARS1, ASF1A, NARS1, SHH, OSGIN1, DGCR2, PFDN4, STXBP1, ALDOB, GLI3, GJB6, CYP2E1, GRAP2, ADPRH, PSMB4, GPAA1, TPD52L2, SLC13A3, TLCD3B,
PPP3R2, USP18, TSR3, SUPT3H, SPAG1, NTF3, NRBP1, CTIF, TTC4, ARHGAP12, NDUFAF5, PNCK, GPC5, NEFH, NUP54, EXOSC1, SLC34A1, CDKL1, PRMT7, CNGA2, KLHDC10, COL4A2, TSPAN4, ENTPD6, WNT7B,
SLC18A1, BEX3, STXBP6, PSMD1, NOL3, ARRDC1, MRPS22, UBE2N, DET1, ALKBH3, CRHR1, GFI1, CCL22, MMP9, PLA2R1, TCERG1, MAGED2, IQSEC3, SLC26A6, UBE2L6, RRAGB, ENTR1, LIPF, CGRRF1, SNCB,
CPSF4L, SLC38A12, NAPB, PRKAR1A, MTFP1, CATSPER3, PTDSS1, PANK4, USO1, AIPL1, MAST2, SEPTIN3, NAPEPLD, DPYD, DNAAF6, SULT6B1, DMBX1, BET1, TSPYL4, UBE2V2, PALB2, SLC4A7, SNRNP48, PRKRA, AMPH,
DCTD, ARRB2, ST3GAL3, BCL6, PSMB1, LYRM1, PAK1, STIP1, SNAP47, CSNK2B, SLC16A5, SCAND1, SELL, NRP2, GEMIN4, WDR5B, SYN3, NAPSA, PEA15, AANAT, PDE1C, RNF170, DGKQ, LOX, MECP2,
SLC4A8, HMGA1, HSD3B1, CCDC32, ZFAND2B, AP3B2, ALG14, PDK3, NCAPH2, CEPT1, DKK1, SENP1, TCEA2, PACSIN1, SURF1, JAG2, RAB27A, HSD3B7, CD8B, NICN1, ABHD3, ARMH4, PGBDF, CARMIL3, ITSN1,
MAP4K2, DEPDC5, VAMP1, SLC13A2, MIF, PPP1R3F, HSPBP1, CTHRC1, RNF115, SLC12A7, COG5, SLC17A4, TSHZ2, USP9X, WSB1, PUDP, RAB29, DLK1, GNL3, YPEL4, CLEC4A, CD274, PDE3B, PAX3, TSHR,
HOXB8, CYB5D1, SEZ6L, NDST4, PLCD1, CDC42EP5, SPRR1A, ATP6V1A
